Organism: Homo sapiens
Source: Orphanet rare diseases and associated genes

Associated genes (1):
- KCNJ5 (potassium inwardly rectifying channel subfamily J member 5): disease-causing germline mutation(s) (gain of function), PMID:24817817

Disease: Familial hyperaldosteronism type III
A rare heritable form of primary aldosteronism (PA) that is characterized by early-onset severe hypertension, non- glucocorticoid-remediable hyperaldosteronism, overproduction of 18-oxocortisol and 18-hydroxycortisol, and profound hypokalemia.
Identifier: ORPHA:251274
Parent terms: is a Familial hyperaldosteronism
